amacrine cell differentiation
Homo sapiens, Harmonizome dataset GO Biological Process Annotations 2015

The process in which a relatively unspecialized cell acquires specialized features of an amacrine cell, an interneuron generated in the inner nuclear layer (INL) of the vertebrate retina. Amacrine cells integrate, modulate, and interpose a temporal domain in the visual message presented to the retinal ganglion cells, with which they synapse in the inner plexiform layer. Amacrine cells lack large axons. (Gene Ontology, GO_0035881)

Link: http://amigo.geneontology.org/amigo/term/GO:0035881
Set type: biological process

Genes (4):
NEUROD4, FOXN4, NEUROD1, PTF1A
